# T Cell Colon Human

Organism: Homo sapiens
Source: Enrichr library CellMarker 2024
Set type: marker genes of a cell type
Resource: http://bio-bigdata.hrbmu.edu.cn/CellMarker/

Genes (16):
CD8A, CTLA4, CD4, PSMB9, CD8B, NFKBIA, CXCR3, PTGDR2, CD69, IL2RA, TFRC, CXCR6, CD3D, IL7R, PTPRC, FOXP3
